# methyltransferase cap2 activity

Organism: Rattus norvegicus
Source: Gene Ontology annotations
Aspect: molecular function
Evidence codes: IEA electronic annotation; ISO sequence orthology

Catalysis of the reaction: a 5'-end (N(7)-methyl 5'-triphosphoguanosine)-(2'-O-methyl-ribonucleoside)-(ribonucleotide) in mRNA or snRNA + S-adenosyl-L-methionine = a 5'-end (N(7)-methyl 5'-triphosphoguanosine)-(2'-O-methyl-ribonucleoside)-(2'-O-methyl-ribonucleotide) in mRNA or snRNA + S-adenosyl-L-homocysteine + H+. This activity catalyzes the methylation of the ribose on the second transcribed nucleotide of mRNAs and snRNAs.

Genes annotated directly (1):
- Cmtr2 (cap methyltransferase 2): enables, IEA; ISO

Identifier: GO:0120550
Synonyms: cap2-MTase activity
Parent terms: is a O-methyltransferase activity; is a RNA methyltransferase activity
